ERGIC1 (Homo sapiens): relations recorded in MSigDB transcription factor motif sets

ERGIC1 has its expression controlled by AR; ATF2; ESRRA; MYB; NFIL3; TCF3.